# mevalonate pathway

Organism: Homo sapiens
Source: HumanCyc, ConsensusPathDB

Genes (10):
ACAT1, ACAT2, HMGCR, HMGCS1, HMGCS2, IDI1, IDI2, MVD, MVK, PMVK
